# Nr0b2

Organism: Rattus norvegicus
Source: miEAA, TransmiR Transcription factors precursor

microRNAs (2):
rno-mir-127, rno-mir-433
